Organism: Caenorhabditis elegans
Source: Alliance of Genome Resources curated wild-type expression

Genes expressed here (2):
- egl-18 (Putative transcription factor egl-18): (Nematoda Life Stage, in situ reporter) PMID:11532911
- elt-6 (Transcription factor elt-6): (Nematoda Life Stage, in situ reporter) PMID:11532911

Structure: MSaapaapa
embryonic cell
Identifier: WBbt:0006494
Parent terms: is a embryonic cell
